Organism: Homo sapiens
Source: Harmonizome dataset HMDB Metabolites of Enzymes
Set type: metabolite
Association: protein-metabolite associations by manual literature curation
Measurement: association by literature curation

Genes (34):
APOA1, APOA4, APOA5, APOB, APOC3, APOE, CD36, CEL, CES1, CETP, CPT1A, CPT1B, CPT2, DGAT1, DGAT2, LIPA, LIPC, LIPE, LIPF, LIPG, LPL, MGLL, MOGAT1, MOGAT2, MOGAT3,
MTTP, P4HB, PLB1, PNLIP, PNLIPRP1, PNLIPRP2, PNPLA3, PNPLA4, SLC27A1

Gene list: TG(18:3(9Z,12Z,15Z)/18:3(6Z,9Z,12Z)/20:5(5Z,8Z,11Z,14Z,17Z))
Link: http://www.hmdb.ca/metabolites/HMDB55263
